Organism: Homo sapiens
Source: Alliance of Genome Resources disease annotations
Evidence codes: IAGP association of genotype and phenotype

Associated genes (1):
- GAL (galanin and GMAP prepropeptide): implicated, IAGP

Disease: familial temporal lobe epilepsy 8
A temporal lobe epilepsy characterized by autosomal dominant inheritance of complex partial seizures with occasional secondary generalization and that has material basis in heterozygous mutation in the GAL gene on chromosome 11q13.
Identifier: DOID:0060754
Synonyms: ETL8; GAL-related condition
Parent terms: is a autosomal dominant disease; is a temporal lobe epilepsy
